Organism: Schizosaccharomyces pombe
Source: Gene Ontology annotations
Aspect: biological process
Evidence codes: IEA electronic annotation; IMP mutant phenotype

Genes annotated directly (11):
- ape2 (aminopeptidase Ape2): involved in, IMP (has input lap2) PMID:26365378
- lap2 (aminopeptidase Lap2): involved in, IMP (has input ape2) PMID:26365378
- nbr1 (protein Nbr1): involved in, IMP (has input ape2) PMID:26365378; IMP (has input lap2) PMID:26365378; IMP (has input ape4) PMID:34169534; IMP (has input ams1) PMID:34169534
- ptr1 (E3 ubiquitin-protein ligase): involved in, IEA
- pub1 (HECT-type ubiquitin-protein ligase E3 Pub1): involved in, IMP PMID:26365378; IMP (has input lap2) PMID:26365378; IEA
- pub2 (HECT-type ubiquitin-protein ligase E3 Pub2): involved in, IMP PMID:26365378; IEA
- pub3 (HECT-type ubiquitin-protein ligase Pub3): involved in, IEA
- sst2 (AMSH-like ubiquitin-specific protease): involved in, IMP (has input nbr1) PMID:26365378; IMP (has input lap2) PMID:26365378
- sst4 (ESCRT 0 complex subunit sst4): involved in, IMP (has input nbr1) PMID:26365378; IMP (has input lap2) PMID:26365378; IMP (has input ape4) PMID:34169534; IMP (has input ams1) PMID:34169534
- sst6 (ESCRT I complex subunit Vps23): involved in, IMP (has input nbr1) PMID:26365378; IMP (has input lap2) PMID:26365378
- ubc13 (ubiquitin-conjugating enzyme Ubc13): involved in, IMP PMID:26365378

GO term: cytoplasm to vacuole targeting by the NVT pathway
A pathway targeting soluble cytosolic proteins to the vacuole lumen. It uses a selective autophagy receptor protein Nbr1, which is an ortholog of mammalian NBR1, and is remotely related to S. cerevisiae Cvt pathway receptor protein Atg19. Similar to the Cvt pathway, the cargos transported by this pathway are hydrolases, which presumably contribute to the hydrolytic activities in the vacuole lumen. Different from the Cvt pathway, this pathway does not require the macroautophagy machinery, but instead relies on the ESCRT machinery for cargo sequestration. This pathway is observed in the fission yeast S. pombe.
Identifier: GO:0120113
Synonyms: protein localization by the Nbr1-mediated vacuolar targeting pathway
Parent terms: is a protein targeting to vacuole
